# TG(20:0/20:3n6/22:2(13Z,16Z))

Organism: Homo sapiens
Source: Harmonizome dataset HMDB Metabolites of Enzymes
Set type: metabolite
Association: protein-metabolite associations by manual literature curation
Measurement: association by literature curation

Genes (34):
SLC27A1, LIPC, LIPE, CES1, APOC3, CEL, PNLIP, APOE, PNPLA4, MTTP, LIPA, PNLIPRP1, CPT1A, LIPF, PNPLA3, CD36, APOA5, P4HB, PNLIPRP2, MOGAT1, PLB1, DGAT1, CPT1B, LPL, MOGAT2,
CETP, LIPG, APOB, APOA4, CPT2, MGLL, APOA1, DGAT2, MOGAT3

Link: http://www.hmdb.ca/metabolites/HMDB45961
